# cell lysis during cytokinesis

Organism: Schizosaccharomyces pombe
Source: PomBase single-locus phenotype annotations

An inviable phenotype observed in the vegetative growth phase of the life cycle in which a cell lyses, i.e. the plasma membrane ruptures and cytoplasm is lost, during cytokinesis. Note that in fission yeast cell lysis, the integrity of the cell wall is also compromised.

Genes whose perturbation gives this phenotype (22):
- arp2 (ARP2/3 actin-organizing complex actin-related protein subunit Arp2): arp2-E316K (amino_acid_mutation, Knockdown, cell growth assay) PMID:10588653
- art1 (arrestin-related substrate adaptor for RhoGEF, Art1): art1delta (deletion, microscopy) PMID:25473118
- byr4 (two-component GAP Byr4): byr4-7A (amino_acid_mutation, Not assayed or wild type, microscopy) PMID:24920823
- cdc7 (serine/threonine protein kinase SIN pathway Cdc7): cdc7-24 (unknown, Not assayed or wild type, microscopy) PMID:23966468
- emp46 (lectin family glycoprotein receptor): emp43delta (deletion, microscopy) PMID:41203586
- gas1 (1,3-beta-glucanosyltransferase Gas1): gas1delta (deletion, microscopy) PMID:21124977
- imp2 (F-BAR domain protein Imp2): imp2-c3 (nucleotide_mutation, Not assayed or wild type, microscopy) PMID:41203586
- mob1 (Sid2-Mob1 kinase complex regulatory subunit Mob1): mob1-N1 (amino_acid_mutation, Not assayed or wild type, microscopy) PMID:40385371; mob1-R4 (unknown, Not assayed or wild type, microscopy) PMID:40385371
- mor2 (morphogenesis protein Mor2): nak1-mor2 (fusion_or_chimera, Not assayed or wild type, microscopy) PMID:24972934
- myo51 (myosin type V): myo51delta (deletion, microscopy) PMID:24798735
- rga7 (Rho-type GTPase-activating protein Rga7): rga7(1-320) (partial_amino_acid_deletion, Not assayed or wild type, microscopy) PMID:30840879; rga7delta (deletion, microscopy) PMID:25977474; rga7delta (deletion, microscopy) PMID:41144523; 2 more
- rgf3 (RhoGEF for Rho1, Rgf3): rgf3-3PA (unknown, Not assayed or wild type, microscopy) PMID:25428987; ehs2-1 (amino_acid_mutation, Not assayed or wild type, cell growth assay) PMID:24947517; lad1-1 (amino_acid_mutation, Not assayed or wild type, cell growth assay) PMID:16291723
- rho1 (Rho family GTPase Rho1): rho1-T20N (amino_acid_mutation, Overexpression, microscopy) PMID:9372443; rho1+ (wild_type, Knockdown, microscopy) PMID:9372443
- rng10 (protein Rng10): rng10delta (deletion, microscopy) PMID:27385337
- rng8 (protein Rng8): rng8delta (deletion, microscopy) PMID:24798735
- rng9 (protein Rng9): rng9delta (deletion, microscopy) PMID:24798735
- sec8 (exocyst complex subunit Exo4): sec8-1 (partial_amino_acid_deletion, Not assayed or wild type, microscopy) PMID:11854409
- sid2 (serine/threonine protein kinase (NDR family) Sid2): sid2-250 (amino_acid_mutation, Not assayed or wild type, microscopy) PMID:23966468
- smi1 (beta-glucan synthase adaptor protein Smi1): smi1+ (wild_type, Knockdown, microscopy) PMID:34910579; smi1-1 (amino_acid_mutation, Not assayed or wild type, microscopy) PMID:34910579
- SPOM_SPCC613.03 (calcium ion binding protein): ssp120delta (deletion, microscopy) PMID:41203586
- trs120 (TRAPP complex subunit Trs120): trs120-ts1 (amino_acid_mutation, Not assayed or wild type, microscopy) PMID:27082518; trs120delta (deletion, microscopy) PMID:27082518
- ync13 (Munc family exocytic/endocytic regulator Ync13): ync13-805-1237 (partial_amino_acid_deletion, Knockdown, cell growth assay) PMID:30044717; ync13-591-1237 (partial_amino_acid_deletion, Knockdown, cell growth assay) PMID:30044717; ync13-4 (amino_acid_mutation, Not assayed or wild type, cell growth assay) PMID:30044717; 4 more

Identifier: FYPO:0003440
Synonyms: cell lysis during cytokinesis during vegetative growth; cytolysis during cytokinesis; inviable, lysed cell during cytokinesis
Parent terms: is a vegetative cell lysis
